Organism: Mus musculus
Source: Gene Ontology annotations
Aspect: biological process
Further genes annotated only to more specific terms: 762
Evidence codes: IEA electronic annotation; IMP mutant phenotype

Genes annotated directly (2):
- Il31ra (interleukin 31 receptor A): acts upstream of or within, IMP PMID:19414760
- Lyst (lysosomal trafficking regulator): involved in, IEA

GO term: defense response to other organism
Reactions triggered in response to the presence of another organism that act to protect the cell or organism from damage caused by that organism.
Identifier: GO:0098542
Parent terms: is a defense response; is a response to other organism
Child terms with annotated genes: defense response to protozoan (41); xenophagy (5); defense response to symbiont (741)
